Organism: Homo sapiens
Source: Harmonizome dataset COSMIC Cell Line Gene CNV Profiles
Set type: cell line
Association: gene-cell line associations by copy number variation of gene across cell lines
Measurement: copy number variation by microarray

Low copy number (5):
LOC439994, NUTM2A-AS1, DGKI, PTN, CREB3L2

Gene list: AN3-CA
